Antrafenine Action Pathway
Rattus norvegicus, SMPDB, Enrichment Map gene sets

Identifier: SMP0000693
Note: members projected from human orthologs

Genes (25):
Akr1c3 Alox12 Alox12b Alox15 Alox15b Alox5 Cbr1 Cyp2b2 Cyp2e1 Cyp2j4 Cyp2u1 Cyp4f17 Cyp4f18 Cyp4f4 Ephx2 Gpx1 Lta4h Ltc4s Prxl2b Ptgds Ptges Ptgis Ptgs1 Ptgs2 Tbxas1
